# GO0045416 positive regulation of interleukin 8 biosynthetic process

Organism: Mus musculus
Source: miEAA, miRWalk GO mature

microRNAs (7):
mmu-let-7e mmu-let-7e-5p mmu-miR-125b-5p mmu-miR-298-5p mmu-miR-351-5p mmu-miR-425-5p mmu-mir-483
